Gene list: Deafness autosomal recessive 51
Species: Homo sapiens
Database: Enrichr library Rare Diseases GeneRIF Gene Lists
Set type: genes associated with a disease
Resource: https://www.ncbi.nlm.nih.gov/gene/about-generif

Genes (10):
- USH2A (usherin)
- CLRN1 (clarin 1)
- TMC1 (transmembrane channel like 1)
- MYO7A (myosin VIIA)
- SLC26A4 (solute carrier family 26 member 4)
- NINL (ninein like)
- COL4A5 (collagen type IV alpha 5 chain)
- GJB2 (gap junction protein beta 2)
- TMIE (transmembrane inner ear)
- CDH23 (cadherin related 23)
